GO term: thymidine metabolic process
Species: Caenorhabditis elegans
Database: Gene Ontology annotations
Description: The chemical reactions and pathways involving thymidine, deoxyribosylthymine thymine 2-deoxyriboside, a deoxynucleoside very widely distributed but occurring almost entirely as phosphoric esters in deoxynucleotides and deoxyribonucleic acid, DNA.
Identifier: GO:0046104
Synonyms: deoxyribosylthymine metabolic process; deoxyribosylthymine metabolism; thymidine metabolism
Parent terms: is a pyrimidine deoxyribonucleoside metabolic process
Aspect: biological process
Evidence codes: IDA direct assay

Genes annotated directly (1):
- upp-1 (Uridine and thymidine phosphorylase): involved in, IDA PMID:19645718
